Organism: Schizosaccharomyces pombe
Source: Gene Ontology annotations
Aspect: biological process
Evidence codes: IDA direct assay; IMP mutant phenotype

Genes annotated directly (5):
- cid16 (poly(A) polymerase Cid16): involved in, IMP PMID:28541282
- mlo3 (RNA-binding protein Mlo3): involved in, IMP PMID:21436456
- cid14 (TRAMP complex poly(A) polymerase subunit Cid14): involved in, IMP PMID:17512405; IMP PMID:28541282
- mtr4 (TRAMP complex ATP-dependent RNA helicase subunit Mtr4): involved in, IMP PMID:17512405
- rrp6 (exosome 3'-5' exoribonuclease subunit Rrp6): involved in, IDA PMID:28541282

GO term: siRNA catabolic process
The chemical reactions and pathways resulting in the breakdown of small interfering RNA transcripts (siRNAs).
Identifier: GO:0140746
Parent terms: is a RNA catabolic process
